Phenotype: synaptic vesicle lumen acidification
Species: Danio rerio
Database: ZFIN single-gene phenotypes, by affected structure or process
Description: The acidification of the synaptic vesicle lumen via transport of protons into the vesicle. The resulting electrochemical gradient powers neurotransmitter loading.
Identifier: GO:0097401
Synonyms: synaptic vesicle lumen pH reduction; synaptic vesicle proton loading
Parent terms: is a establishment of localization in cell; is a neuron cellular homeostasis; is a proton transmembrane transport; part of synaptic vesicle maturation; part of synaptic vesicle cycle
Aspect: biological process

Genes whose perturbation gives this phenotype (1):
- dmxl2 (Dmx like 2): (decreased process quality) dmxl2<t21192/t21192> ZDB-PUB-120813-5; (decreased process quality) dmxl2<t26173/t26173> ZDB-PUB-120813-5
